Organism: Homo sapiens
Source: Enrichr library PheWeb 2019
Set type: genes mapped to variants associated with a trait
Resource: http://pheweb.sph.umich.edu/

Genes (10):
CPEB4, UNC5C, CHM, AMER2, MALRD1, TENM4, STMN1, FHIP2A, CHORDC1, KCNT1

Gene list: Fracture of ribs
